# palmitoyl-(protein) hydrolase activity

Organism: Rattus norvegicus
Source: Gene Ontology annotations
Aspect: molecular function
Evidence codes: IBA biological aspect of ancestor; IDA direct assay; IEA electronic annotation; ISO sequence orthology; ISS sequence or structural similarity

Catalysis of the reaction: palmitoyl-protein + H2O = palmitate + protein.

Genes annotated directly (9):
- Abhd12 (abhydrolase domain containing 12, lysophospholipase): enables, ISO
- Abhd13 (abhydrolase domain containing 13): enables, IBA; ISO
- Abhd17a (abhydrolase domain containing 17A, depalmitoylase): enables, IDA PMID:27307232; IEA; IBA; ISO
- Cln5 (CLN5 lysosomal BMP synthase): enables, IEA; ISO
- Cpt1c (carnitine palmitoyltransferase 1c): enables, IEA; ISS; ISO
- Desi1 (desumoylating isopeptidase 1): enables, IEA; ISS; ISO
- Desi2 (desumoylating isopeptidase 2): enables, IEA; ISS; ISO
- Lyplal1 (lysophospholipase-like 1): enables, IEA; ISO
- Ppt1 (palmitoyl-protein thioesterase 1): enables, IEA; ISS; IBA; ISO; 1 more

Genes annotated directly: enables, IEA; ISS; IBA; ISO (5):
- Lypla2 (lysophospholipase 2)
- Abhd17c (abhydrolase domain containing 17C, depalmitoylase)
- Lypla1 (lysophospholipase 1)
- Abhd17b (abhydrolase domain containing 17B, depalmitoylase)
- Abhd10 (abhydrolase domain containing 10, depalmitoylase)

Identifier: GO:0008474
Synonyms: palmitoyl-protein hydrolase activity; palmitoyl-protein thioesterase activity; palmitoyl-protein thiolesterase activity
Parent terms: is a thiolester hydrolase activity; is a palmitoyl hydrolase activity; is a catalytic activity, acting on a protein
